# Gly-Amp-Glu

Organism: Homo sapiens
Source: Probes & Drugs

Targets (7):
- GRIN1 (glutamate ionotropic receptor NMDA type subunit 1): biochemical pActivity 4.81
- GRIN2A (glutamate ionotropic receptor NMDA type subunit 2A): biochemical pActivity 4.81
- GRIN2B (glutamate ionotropic receptor NMDA type subunit 2B): biochemical pActivity 4.81
- GRIN2C (glutamate ionotropic receptor NMDA type subunit 2C): biochemical pActivity 4.81
- GRIN2D (glutamate ionotropic receptor NMDA type subunit 2D): biochemical pActivity 4.81
- GRIN3A (glutamate ionotropic receptor NMDA type subunit 3A): biochemical pActivity 4.81
- GRIN3B (glutamate ionotropic receptor NMDA type subunit 3B): biochemical pActivity 4.81
